# abnormal type III spiral ligament fibrocytes

Organism: Mus musculus
Source: Mouse Genome Informatics, Mammalian Phenotype annotations of single-gene genotypes

any structural anomaly of type III spiral ligament fibrocytes which form a cell layer attached to the otic capsule

Genes whose perturbation gives this phenotype (1):
- Atp6v1b1 (ATPase, H+ transporting, lysosomal V1 subunit B1): Atp6v1b1<vtx>/Atp6v1b1<vtx> PMID:28934385

Further genes annotated to more specific terms (1):
- Slc12a6 (solute carrier family 12, member 6)

Identifier: MP:0004295
Parent terms: is a abnormal spiral ligament fibrocyte morphology
Child terms with annotated genes: type III spiral ligament fibrocyte degeneration (1)
